# FEMALE REPRODUCTIVE SYSTEM (part 3 of 3)

Organism: Homo sapiens
Source: Enrichr library TISSUES Curated 2025
Set type: genes or proteins expressed in a tissue or cell type
Resource: https://tissues.jensenlab.org/Search

Genes, continued:
SPOCD1, GSR, KIAA1586, NEBL, NCF1, ASB13, COQ8B, GRHL3, ARV1, CNTRL, RNF126, GP1BA, CLCN3, HSPBP1, GALC, INSIG1, MUCL1, DIPK1C, ANTXR2, ITCH, AFF2, DHX33, MIDEAS, LAMC3, DEFB118,
TIGD4, ZNF474, POLR2I, GPATCH2, SLC25A2, JMJD6, USP21, HMCN2, FBXO15, GLG1, TMEM38A, MAP4K5, PGBD2, MICAL1, CLCN2, PRR16, AGR2, RAI14, PAN3, XK, YIF1B, MOK, HECA, ASB1, POC5,
ATP1A2, OR52N5, SIK3, RMND1, ABCC11, ASL, ANKRD13B, MICU1, BAHD1, CAMSAP3, TBC1D5, PAPLN, TIA1, ARHGEF10, SPAG8, ZNF513, HM13, MEIS2, RNFT1, RNF133, MAP4K2, POC1B, MIER3, SLC25A17, SOX15,
ZNF257, SCO1, DDX28, RBM34, AFG2B, USP9Y, ACTL7B, PDXDC1, COL6A5, MFF, PRELID1, NAA15, CNOT12, POLL, DRC11, AMMECR1, THAP8, LIPE, ALDH1L2, SLC25A3, B4GALT7, CLDN14, TARS1, WNT5A, RNASE11,
KLC1, ZNF213, NBPF4, ZNF550, CACHD1, TAOK3, WDR75, CTNS, RIC1, TOB1, BEX3, CXXC5, SETD3, TMEM43, RPS3, CAPN11, MEA1, MIDN, PROX2, SPTSSB, ARRB2, KRTAP5-3, SAMD1, SMU1, PSTPIP2,
PCYOX1, OR6X1, TLE4, DCUN1D4, MATR3, ATP1A4, FUCA1, KLK5, LYZL1, ZNF558, HEATR3, CFAP53, ARFIP2, XPO1, PRRX2, AGO1, CEBPD, TMC5, FAM76A, ZSCAN23, FNIP2, GIMAP5, GPR31, CCDC182, JAKMIP1,
UBA2, CBX3, CYRIA, RGS4, PDE9A, HEATR9, MSRB3, BTG4, OTUD4, DLEC1, EIF4B, PCDHB16, ZMYM6, USP43, SOX30, CCT2, EMC8, SRL, ACP3, SLC35D1, SOX6, TBX6, DCAF1, PHLDA1, ZC3H15,
EXOC7, TSSK1B, RWDD1, TBC1D26, THSD1, PIAS2, NRK, IL2, CIMAP3, PSENEN, SMAD2, KMT2C, RFX5, ZNF343, OPN3, DMRTA1, PPP6R2, KRIT1, PTTG1, PRPF18, NCAPH2, ART3, LIMS3, CKAP4, PPM1G,
SLC4A9, PAICS, IFT22, USF1, G3BP1, SETX, ORC5, CPPED1, JCAD, ZNF444, HRNR, BTG3, FOXA3, ZNF823, PGM5, CCNL1, EDEM3, KCNE5, TUBG2, TUBB, MTM1, KDELR2, SULT1A1, IFI27L2, CGREF1,
SREBF1, EFHB, QKI, HS2ST1, UHRF2, ZNF8, KLF11, PLS1, CHAMP1, FBL, SSRP1, RIN2, RND3, TAPT1, ARHGEF7, SULT1A4, PPEF1, NCOA7, EPHA10, PLAAT4, LAMTOR3, ZNF622, MED25, DNAJB11, SUMF2,
SYPL1, ITGB8, DNAJC5G, NFATC2IP, LTF, ITPKC, TTC14, ZBTB35, FAM163A, GPRIN1, RPS12, CMKLR2, SCEL, LDLRAP1, ZBTB21, CFAP298, TDO2, PTPN11, CD40, ARHGEF15, ELOA2, TEKT3, SOCS3, DUSP18, CETN2,
RARS2, COMP, KIAA0319L, GDF6, ANAPC5, TRIM49, COG2, AHSA1, TSPAN14, OR1J4, VPS50, ZNF532, PIK3C3, TMEM106B, IL18BP, CAAP1, AGFG1, IL36RN, TNPO3, TCP10L, NR1H2, IFT122, HSPB8, EDNRB, E4F1,
SLC60A2, CCDC127, NRROS, ANXA8L1, KDF1, TMED3, SFMBT1, ABHD17C, CLIC5, HOXC10, MOV10L1, CIPC, LRP10, VAMP1, APOL1, ADAM7, BCO2, C1D, IGFN1, HERPUD1, ZNF416, ZNF329, SIRT4, DDIT4, TMEM205,
DNAJB14, SLC8A2, CRISP2, CARHSP1, HENMT1, PRKCSH, OVCA2, DZIP1L, STRN4, GLIPR1L2, TRABD, LOXL1, SIRT7, BOD1, ZNF140, SERHL2, TRIP6, HSFY1, MTCL1, SP140, ZRANB2, TMTC1, CYRIB, MORC2, NUFIP2,
ECHDC3, GARIN4, RPP38, AAMP, RNASE3, TPM4, APLF, ASCC1, NFKBIZ, ANKRD37, CLCNKB, RNF182, GANC, ATP13A3, KYAT3, SENP3, BCL11B, RABGAP1, SLC7A5, CCDC70, ZNF730, SYDE1, DNAH17, TSTD1, SCD,
GML, FAR2, FSTL3, GINS4, PHF10, CC2D2A, CCDC136, COL6A1, VPS18, SIGLECL1, SLC38A9, PCNP, GALNT18, RGSL1, GRB10, AGA, ZSCAN4, PLAAT2, CD99, DMAP1, PDE1A, SYCP2, NOTCH2NLB, PRKCI, TRIM14,
ZER1, EIF5, GUCY1A1, CSTF1, FIP1L1, CSGALNACT1, LRRC37B, TRAF3IP2, DACT2, INTS14, CLEC3B, PPP1R2C, MINDY3, YTHDF1, H2AC25, ZNF19, SPATA2L, ZNF93, KCTD18, MYL12B, GNG11, TBX21, SMC6, BCKDHB, SAP130,
MED22, VGLL1, FERMT2, DYNC1I2, PALD1, EFEMP2, PINX1, PDIA6, CCDC68, COLEC11, HYAL2, CEP290, PBX4, TMEM177, NPHP4, RASD1, LEFTY2, PPP4R3A, RRAS2, CCDC38, LTN1, CRTAP, ZNF223, DDX55, MARCHF5,
LRRC19, ANXA2R, ANXA6, BAZ2A, OR10J1, RBMX, ETF1, COPG1, ANXA3, ANGEL1, VCAM1, FANCM, TBK1, H2BC4, PTGIR, CLPTM1L, SNRNP48, RAD51, SOSTDC1, PEMT, NUBPL, SIRT3, PSMD8, STK33, DYNC1LI2,
GMCL1, ADAM20, FSTL1, CHMP1A, TDRD9, NLRP1, TKTL1, INTS1, ZNF431, RHBG, GADL1, ZNF691, OR6Q1, RPL12, LYPD6, RYR3, EPS8L1, TENM4, FCHSD2, NTAQ1, TMED7, PXT1, ATP2A3, SAMHD1, TEX14,
MCM5, KPNA6, ZBTB14, STAP2, PGM2L1, ETV5, RPL26, MS4A6E, NPAS4, RPS28, MAMDC4, LOC112694756, BCAM, STAM2, NUDT19, GCNT2, ELMO1, COBLL1, ZNF581, MCM6, SLC23A1, SUPT16H, CNOT3, GIMAP6, RNF213,
NLK, HYAL3, SIRAL2, CCN5, PEPD, MAGEB18, LRFN1, CCND3, PTPN1, LSR, DRC2, CENPC, NR6A1, ATG4B, ENSA, SSNA1, DDX10, TSPAN1, MAGT1, MSTO1, RPGRIP1L, OTOGL, PMFBP1, RBBP5, TSPYL6,
ZNF385B, NT5C2, CYLC2, COL16A1, PTGS2, ESF1, UGT3A1, CSF2RA, PKD1L3, TOMM5, THTPA, DUSP7, MTHFD1L, PRR11, GCSH, ZNF627, SNCAIP, RSRP1, NOSIP, XPOT, TBC1D22B, GFM1, DIO2, DNAJC10, ACSL1,
SMUG1, DACH1, ITM2C, CPT2, MAGEB2, TENT5D, ATG4A, ZNF611, ADAT1, RPLP0, EGLN2, SLC9A1, NXT2, AHCTF1, DGKH, GNS, EP400, TTLL4, KIAA1549, GLIPR1L1, STOML1, PTPDC1, ANP32E, CRAT, ARL8B,
MT1X, SLC25A11, DEPDC7, CEP295, ST6GAL1, HEBP1, EVA1B, TRAPPC11, CHST3, SGO1, TTLL13, PRMT5, SYCP3, BCAR1, SAYSD1, PKM, RFX3, CASTOR1, PIP4P1, TLR9, TXNDC11, SP7, RIPOR2, CYSLTR2, HAT1,
MTAP, BTBD9, MELTF, GSTM1, CCNE1, IFNAR1, LMBRD2, LRCH3, ILKAP, PPP1R12A, NCDN, DUSP3, OR8J1, KCNIP1, XIAP, LPL, SLMAP, GPBP1, STAT6, ASB2, LRIG3, SYT8, MAP2K6, SMPD4, UCK1,
SH3GLB1, GAS1, PAIP1, GDI2, PAXIP1, RAD52, PPP4R3B, SLC9A7, RPL37, LYRM9, UTP25, PDLIM1, SLC24A5, CDC20B, RPS15A, MRPL34, ACO1, CLDN6, CEP70, KCNMB3, WASHC2C, MSN, PARP10, WNT7A, TRERF1,
RTEL1, FAT2, CATSPERB, SACK1H, UBE2Q2, POLG2, MYADML2, CCAR2, SMAP1, PRKAR2B, CALHM5, CLEC1A, CGGBP1, LHX8, TRIM28, RAB10, AKR1B15, STK38L, UGT2B15, LARP6, NFASC, FBXO33, EZH1, XRCC5, ZNF654,
FAM107A, GTPBP4, COL5A1, FIBIN, FECH, MAGEA12, DHX15, ASF1B, ZNF432, STAU1, SESN1, NUTM1, ARFRP1, PLEKHH2, PPM1K, OPALIN, FBXO9, KYNU, SMIM29, TEKT2, PRKD3, FPGT, FICD, LEP, CHKA,
PDAP1, SUFU, WDR33, COX4I2, KLHL28, RRP7A, BANF1, DALRD3, KLHDC9, DENND2C, PDZD8, NBPF11, CSAG3, LIN7A, TUBB4B, ENO2, ZC3H4, BRF2, NOXRED1, PSMD6, NTHL1, EAPP, CSE1L, LPAR3, ARL2BP,
IGFBP7, FER, ZNF35, KRTAP1-5, RAB4A, TJP1, BRWD1, LGI4, CCDC32, HOMER3, CEP128, KANK1, DEGS1, BAG6, THOC5, MBD4, OLAH, ASB5, IFRD2, EDN3, SLIT3, ZBTB41, DOK7, THAP3, QSER1,
TSPYL4, PI4K2B, HMGCS1, NUP133, FSCB, RGPD2, TCEA2, RPS27A, PSMA3, PMPCA, XPO7, PPIL3, HACL2, ABHD17A, CFAP73, SNN, SIRPG, PDIK1L, SRSF11, BRD10, GPR157, NGLY1, SNX14, DDAH1, ERGIC3,
SLC11A2, OPHN1, PDE12, SETMAR, RUNDC3A, WDR26, SAMD14, CLTC, EDARADD, MDN1, SERTAD1, TTF1, WWOX, CRISPLD1, ZC3H18, KCNU1, GDAP2, LYPD6B, LAS1L, HSD11B1, TMEM69, RADIL, NFE2L2, RPE, ZFAND6,
H2BW1, WASHC4, RPLP2, TPCN1, SHKBP1, SPATS2, PTPRE, CRYGD, BORCS7, NKAP, MKNK2, SCCPDH, PHB1, ATP8B1, OR2M4, SIGMAR1, ZNF135, LRRIQ1, RRM1, FBXL22, HCFC1, MICAL2, SKIC8, HMGB2, LVRN,
PPP4C, ARMC6, GPX3, TDRD5, TFAP2C, ZBTB6, TBCCD1, ERP44, ZFY, HMX2, PITRM1, RRP1B, MARCHF7, TTYH1, HSD17B7, MYO1D, MCF2, WDR91, AP1G1, TRIM40, HMMR, CIB4, CHGA, CDIPT, B3GLCT,
PSG9, SLC7A6OS, CD24, PPIC, PON2, PSEN2, SLC16A7, COL13A1, EGFLAM, PGAM5, NEK10, SLC1A4, TP53TG5, JOSD2, OSBP, ENTPD6, SPEF1, TMEM220, INPP5A, NUDT4, LSM5, MVD, RBFA, PRAME, ARF3,
NES, CCN3, JAM2, ZBTB17, PLAT, PSG3, LRTM3, DEFB129, SPEM2, RNF19A, PPP2R2C, RGS22, SPRTN, RBM27, TSC22D4, NUDT22, PPP3CA, UBE2L3, TRIM52, VPS53, ULBP3, RNASEH2B, CARNMT1, EEIG1, CLPX,
DLX5, APOBEC4, FBLIM1, CYP2C8, CREBRF, ATAD3B, DENND4C, ACSS1, ZSCAN21, H1-7, VPS41, ADGRF4, SNAI1, VMP1, ZYX, KIF14, ZFYVE16, ZDHHC19, KRTAP6-2, APEX1, SRPX2, MED13L, DNAJB6, FXYD1, OGFRL1,
RNF216, PTAFR, EFHD1, HOXB4, ACRV1, NEDD4L, MRPL52, SH3GL1, ORC4, TRPV1, NUP107, DENND3, TDP1, ARRDC4, SLC33A2, CCDC181, FN3KRP, MLPH, ALPK1, IQUB, UPK3B, XXYLT1, PWWP3B, SMIM12, TRA2B,
STIL, PDE1B, FZD6, TUSC2, DDR1, TNFSF18, MADD, ACVR1, WIPF2, CASS4, IFT70A, KBTBD7, DHRS1, GNAL, ESPNL, FMR1NB, ADPGK, AKR1C8, HSD17B3, RPS23, SLC39A10, NKIRAS1, CENPQ, EDNRA, ING1,
GNA13, COL6A3, CTSA, RNF148, PATL1, SLC29A3, WT1, ZXDC, RYR1, NBEA, ARMC9, REV1, IFT74, CDC42BPA, S1PR1, MAP2K5, CRABP2, XRCC6, BARX1, FSCN3, FRAT1, ATP6V0E2, SIRT1, MINDY1, PUS10,
APOL3, OBI1, EPX, RPL3, PCNA, OTULIN, MTHFD2, VWA5A, PIGP, ZNF668, OR2L3, NDST2, KMT2B, ZNF430, DEFB121, BRF1, CATSPERD, CCDC120, XCL2, EPB41L5, SPAG7, NOC2L, TUBG1, SYTL4, USP37,
PPP2R3B, DGLUCY, ABITRAM, KLF10, CSNK1E, OR51E1, PTCHD1, PIWIL1, PRSS57, ZSCAN16, CTBS, PSMD2, GPBP1L1, PARG, SENP7, SPARC, G2E3, EFCAB3, FOXO1, SPRED2, SLC39A1, LIPF, CMA1, GDNF, RHBDD2,
TACR1, DCLRE1B, CABS1, KIF3A, ARRB1, APOL2, ALKBH6, CYYR1, IGDCC3, CIB1, MPV17L, EPPIN-WFDC6, TMPRSS4, ILRUN, SAP30BP, LY6E, ZNF175, DKK2, DPT, L3MBTL1, DYNLRB1, RAD17, GCLC, NELFE, GPAT3,
TRMT1L, CA4, TMEM126A, ENPP6, VPS8, GPS2, KIF6, NOP14, IQSEC1, BAG1, SDC2, HSPA1B, CYFIP1, ZNF428, FSHR, PLBD1, CNIH4, SH3BP2, BLOC1S4, CPEB1, DUSP9, GALK2, SH3BP4, NT5C3A, MTR,
BNIPL, NAV2, TMEM14C, FNBP4, RBL1, GGTLC2, DCTN2, SSBP1, MAP3K2, HNRNPC, KPNA2, ZIM3, HNRNPLL, VSIG1, SLFN5, ZNF571, SLBP, CTDP1, IDH3G, PRMT9, AMPD3, OTOG, MYOCD, SPMAP2, CNDP2,
CXADR, MYL6, DUSP19, WDHD1, MSH6, CFAP251, ARL17B, KHSRP, MAPKAPK5, CLEC10A, ADAMTS13, ABI3BP, CIRSR, DTNBP1, BTN2A1, TAAR1, FAHD2B, WDR48, HPS4, STAC2, A4GALT, CAPRIN2, IP6K2, ZNF211, SIL1,
CUL4B, PAOX, DHX30, DDX25, PDPR, PSME4, CHAC2, P2RY13, LGALS13, DNAJA2, SON, XRCC3, FAM13B, SHMT1, PTCD2, GID4, UQCRH, ZNF607, ZNF91, GADD45B, YPEL5, MAST2, BRAF, COPB1, DNAJB8,
CLCN7, CCN4, GRAMD2B, AEBP2, KMT5C, MCRS1, NCSTN, RNF149, ELP4, HMOX2, PLPP2, LRRC32, RIPPLY3, CHTF18, PPP1R12C, ZSCAN2, PRRC1, TUBE1, FRG1, ZNF177, RNASEH2A, KRT18, SRGAP1, OLR1, VPREB3,
WIPI2, KIF5B, RPS4Y1, BECN1, CPLANE1, CLPTM1, UBXN7, PDGFD, DPEP2, KDM4A, SLC2A11, HLF, HSFY2, PKP2, PRDX3, SCNN1A, ZNF683, TRMU, SPAG1, SOX4, RNF38, TRIM69, CYP2A6, SHISAL2A, IRF6,
HSH2D, OR4D5, RNF144A, RPS6KC1, MAP3K3, DPCD, CCDC116, GSK3B, GSDME, TNK2, NCCRP1, IQCE, H2AZ1, SMARCAL1, ENPEP, RAB29, IFT80, TNFSF13B, ZNF585B, RFXAP, STEAP3, EBAG9, CRNKL1, ADAM30, TP53RK,
EGFL6, IGF1R, ZPBP2, HTR2B, DDHD2, ADGRE1, NTMT1, MSL1, PTGER3, PHKG2, SLC25A32, PWWP3A, MCOLN1, SOX13, RB1, OR51S1, MTG1, ADAM29, SPO11, UNK, MTA3, HSPA13, STARD5, SPPL2B, SH3BP1,
HNRNPD, JPT1, ZNF300, POLD3, OR4D1, MYO18A, PPP1R2B, HACE1, EIF2S2, SLC25A4, SLC35A5, TACR3, GALM, NAF1, WBP2, IGFBP6, SOX9, HTRA4, CYTH1, ALPK3, ACD, TCEAL1, GINM1, SLC22A11, NME4,
STRBP, CXCL16, KANSL2, MBIP, FGD4, FGF5, STARD8, AVEN, BOD1L1, CLEC4M, PTMA, SART1, OR5H1, DCAF10, NTF4, RPL41, DNAH7, WWC1, LENG8, SKA3, LEPROTL1, ALKBH8, GRB7, PLAGL1, IFI6,
GLS2, FADD, MAP3K13, ZNF385A, MFAP4, BIN2, MAGOHB, CCDC62, ATP6V1D, SCNN1B, SETD9, TYMS, ZNF433, KISS1, TBCB, TOGARAM2, BFSP1, PTGDS, NANOGNB, SNIP1, RPS10, CEP44, GFER, MYO9A, KLF4,
EID3, TXNDC9, POFUT4, GNGT1, FRMD1, NDRG3, ATG12, KIF26A, TMEM192, CSF1R, FZR1, PRSS12, ARID2, ETV3, HAUS6, BRCC3, NIPBL, CLEC1B, POLM, LILRB4, NEK6, TMEM237, PAF1, CSRP3, A1BG,
COX6B2, CPQ, SEMA3D, USP24, ADCK1, ZC3H7A, NCKIPSD, TSR3, DUS3L, ERBB3, STK38, GATA2, FIBP, TRIM61, AHDC1, SCML2, ZCWPW1, SMOC2, HID1, FAM217B, HBS1L, HPS3, BLOC1S3, EXT1, PALLD,
CNBP, SNRPD2, NSUN2, ADHFE1, ORMDL1, BEND4, SEMA3F, UBN2, EFCAB12, DCTN5, CALCA, RAB22A, KIRREL1, PPP3CC, HYCC1, AGMAT, DIMT1, OVGP1, PLS3, SLF2, ANK3, CCDC117, THOP1, GAK, RAB2B,
ODR4, ZNF672, TMEM182, HSPA6, SENP6, TRMT10B, DACT1, NNAT, KLK13, SYCP2L, PNMA2, RABL3, NSFL1C, HPS5, NEU4, TPRN, HEATR4, ATP5PD, SOS2, SPNS1, IL4I1, HOXB6, KLC3, SVIP, HNRNPR,
SCNN1D, RPS2, SREK1, COLEC10, MIER1, ZBTB1, MSANTD4, TRAPPC9, MAF1, TRPC4AP, GRHL1, ZNF608, ZBTB37, COMT, ZNF331, PTBP1, HIPK1, E2F7, ATP10A, ADRA1D, MARF1, PILRB, TOR1AIP1, RBM22, OR13C5,
POLGARF, DEPDC1B, RBBP4, CMBL, KAT2A, SLX1B, SLC35B2, PLPP6, WDR90, NCOA1, TMEM132C, TBX1, MAGEA9B, NDRG1, PRKAG1, DNAJC16, DSG4, EDN1, PTER, RAB6A, RGS7BP, UTP14A, KMT2A, PDF, RMI1,
LRRC1, CHAF1B, TFPI2, DNMBP, DEFB4B, SRSF1, CLPB, TLCD5, TMEM266, YPEL1, UBAP1, MAFK, CHCHD7, PPP2R1B, TNFAIP8, TOMM20, TGFB1I1, HS1BP3, PCDHB5, ZNF524, UNC5B, SAMD10, MCPH1, PLXNA2, KRT16,
OSCP1, RBM26, USP44, NF1, SCAND3, ATXN3, CHST9, TSSK2, SLC19A2, CDK13, ZNF30, ZNRF2, ZFP69, RRS1, ZMYM4, PROKR1, EGFR, CC2D2B, ZNRF4, TMEM170A, SCAF4, DMXL1, AP4E1, NOC3L, ADAM9,
USP40, ACTRT1, RANBP6, PLA2R1, SRP68, GMEB2, MAJIN, PNPT1, TMPRSS11B, TREML2, THEM6, SIRPA, CA5A, NIPSNAP3B, COPE, SLC31A1, VPS35, COL9A1, QRSL1, KIAA2013, ACADVL, USP38, ZNF653, COX7A1, AACS,
SACS, OSGEP, TRPT1, RSPO2, ZNF559, GABRB3, IL33R, LRRC8B, SLC29A2, AP2A1, PRPF40B, RPL28, POP7, EIF4ENIF1, ERC2, ZNF677, RPL22, BBS2, ERI1, OGA, TXNL4B, POLDIP2, ABHD4, ATMIN, CDK14,
STIP1, MRPL44, SIGLEC6, PNRC2, RNF4, CEP41, SSX2, ZUP1, CDNF, LRRC9, GAN, CWF19L1, GALNT15, NGRN, FARSB, SIPA1, GKN1, DDX60, POLR2H, CFAP410, OR5H14, ACYP1, SUV39H2, RPRM, PRMT1,
TFG, EIF6, PLSCR3, HUWE1, ADPRM, PIK3C2G, RAP1GAP2, DNAAF1, TBC1D7, NDP, GET3, HSF2BP, B4GALT3, CCNP, GCM1, ANAPC1, APH1A, SSB, SMARCA5, CUL7, CTPS1, ZFP28, EFR3A, PPAN-P2RY11, H3C7,
FYTTD1, TMEM74B, MCM10, GALNTL5, FDFT1, SLC17A5, HOXD4, CYS1, CACNA1H, DOCK1, RPS4X, PANK2, KCTD17, CST3, KCNJ11, TLE5, ARID3B, SARS1, CDHR1, SPANXD, KIF22, POLR2F, DAB2, MINDY4, PSMA6,
HTR2A, TOR2A, CCDC25, AK4, ZDHHC3, SASH1, NME5, PAPOLA, TNFSF10, LEMD3, PIGB, HBG2, RNF145, TPRX1, PP2D1, USP22, LYZL2, RPL34, OPLAH, PGK1, CCDC34, FAM124B, STK40, CEP85L, MAGI3,
PGAM4, MOV10, NBEAL2, FAM53C, CALHM3, CIRBP, UNC119, ELL2, MAGEA3, PCMTD2, UBA1, BMPR1A, MGA, METTL2B, NSUN4, DNAH1, VCP, SSX2B, DAZ4, WHRN, ECI2, TSPO, TNRC6B, SLC6A6, LSM14A,
SRSF8, LYZL6, PLD3, CDK7, CALM3, RPS27, NENF, COX15, MSH2, MRRF, SMG8, TTI2, ZMYM2, DNAH10, SLC41A3, PRM2, PIGN, GLTP, GIGYF2, CAMKK2, CATSPER2, TOMM40, AIF1L, VCAN, PCOLCE,
HLTF, RPL10L, SNX13, RHOXF2, DCP1A, MTX1, RPS5, PBK, NPC2, SDCBP2, GMNN, ALAD, WFDC11, M1AP, KDELR1, NOTUM, EMCN, ATRAID, SCARF2, USP12, TEX46, EMC1, INO80B, LYAR, RNF25,
TBATA, CYP2C9, ZNG1E, KCTD9, ERVFRD-1, TUFM, TRIM45, TBC1D3G, TDP2, PPCS, PLEK2, PRDM9, MECR, KIF20A, SATL1, KHDC1, DENND6B, PAEP, WWP1, KDR, ZNF479, FAM89B, HELQ, EPN1, GNG12,
DR1, CYTIP, HMG20B, ADD3, METTL23, SLC16A10, CIZ1, CIMIP2A, SOS1, TMEM158, SLC2A9, TARM1, BTBD1, EPC2, MMADHC, CGAS, PPP2R5E, CTAG2, SEC61A2, USP18, NUP37, DNAAF11, SLTM, SHOC2, GHRL,
TTI1, SPCS2, LATS2, SLC52A1, KDM2B, P3H1, TMEM116, LMF1, ZNF347, SANBR, SPDL1, CREB3L2, EXOSC3, NEK11, FDXR, IGFBP1, ZNF585A, FKBP1A, VRTN, TDRD7, UBN1, HSPA1L, MXRA5, AOC1, ALKBH4,
SSBP3, PARP12, DAPK1, MICOS10, ZNF202, JAGN1, PLBD2, GSDMD, SF3B6, ABRAXAS2, H2BC12, COX6A1, LSM2, LAMA2, BTN3A3, EFNB3, SUMF1, CREM, TMEM33, RNF125, FAM184A, FRMD4B, SPATC1, PERP, RNF39,
MCM7, RRBP1, TMEM174, TNFSF13, RPTOR, MRPL37, RNF111, FBXL3, RPS3A, FAM193B, HOXB9, ZNF704, IQCF3, NUSAP1, FUBP3, FNBP1, MRPL43, ZNF709, TMEM256, FBXW5, XAF1, TNKS, SOAT1, VSIG4, LRRN1,
ZNF24, ZNF221, DNLZ, YBX3, SH3BGRL2, SARAF, HAAO, VEZT, CTNNA2, MMP19, RITA1, RASSF7, TTC7B, GAPDHS, COMMD4, SPATA46, SLC1A6, RANBP10, ARL4A, OSBPL6, L1TD1, FAM8A1, SCARA3, SLC16A9, FTL,
GLB1, BORCS6, NRSN2, MAP7D1, ISM2, LYPD3, ADAM21, FTO, CD36, RPL23, BUD23, COL6A2, MRPS21, TVP23C-CDRT4, GAL3ST4, KCNQ5, TCP11L1, RPS19BP1, NUP188, TRDMT1, LMBRD1, N4BP3, FOXA1, TBP, MPP7,
GALNT14, INSL3, CCAR1, GORASP1, SUSD1, ZNF100, BPIFB2, EGLN3, NPHP3, TRIM48, TRIM42, PGF, ZNF586, ALKBH7, NMRAL1, MEIS1, FAM9C, RNF141, COA1, DDX11, SNRPG, CEBPA, ARMCX3, MTREX, CLINT1,
MILR1, PIK3R2, SETD4, P4HA3, GUCA1ANB-GUCA1A, MNX1, EHD2, DMRTC1B, EDEM2, SECISBP2L, AP1S2, FAF1, HDAC4, TEX12, GTF2H4, TBC1D19, ATP5F1B, KCNK5, GASK1B, TRIM51, SPDYE2, APOL4, NRDC, ABRAXAS1, VSNL1,
HIBADH, UBE2M, ARHGAP21, CAMSAP1, EIF3M, PRKAR2A, PSMA8, CHSY3, VIM, PSME3, L3MBTL4, ACTR1A, FAM170A, SELE, TSSK3, SNAP91, KLHL25, USP9X, EHMT2, REC114, GTF2F2, TUFT1, QSOX2, ATG7, EXT2,
NOP2, PRKN, TMEM106C, ITGAV, CTSS, TRAPPC13, SPATC1L, RFC2, FAM220A, FGF13, SSR2, TRIM16, FITM2, MYL6B, STT3B, PDE5A, EDEM1, SRD5A3, ARHGEF9, H2AP, SMAD6, PSME2, MEF2A, DEFB106B, MFN2,
POLR2M, MRGBP, FASTK, EFCAB10, ACTG1, PARVG, FNDC3B, DNAJA3, MAP2K4, DEFB126, PRSS8, MEMO1, SBNO1, STK39, OXTR, PRDM10, COPS3, RPL36A, TPD52L2, NPDC1, PLEC, CDH24, DUSP15, REEP1, RAB23,
SPACA6, PABPC3, CDK12, GRHPR, PLPP5, RRN3, LRRC58, DNAH2, UBR7, SEMA5B, DNTTIP2, SLC25A10, UBQLN2, ULK3, RHEB, ARL15, SHFL, SCN3A, NAPRT, DCPS, KRABD5, SLC44A5, WWTR1, ACTR1B, GALNS,
MSLN, NPNT, ACKR3, RPS11, WDR44, POLR3A, ZNF473, FLYWCH2, NPY1R, TCP11, CMTM1, PSMA7, MYOF, NFYA, SUCLG2, AGGF1, DPEP3, SWT1, UBA52, DGKE, FKBP2, PRDM14, SLC6A16, FAM111A, PDHA2,
AKAP14, NANOS2, MMUT, DDX20, SYNCRIP, TUBA3E, ATP11B, SPTLC1, UBXN1, CBX6, DAG1, ZDHHC24, BAIAP2L1, KIF20B, MFSD8, SLC16A1, CDY2B, RPS24, TMBIM4, MOCOS, RNF32, TAC1, AP2M1, NIPAL3, USP46,
UBAP2, CENPU, LAMC2, DDC, UBE2W, MSL2, EWSR1, SPACA9, TC2N, ACBD4, ROGDI, GRHL2, OR10AD1, PRMT6, ESYT1, OR9K2, NANS, ABCC10, NUDT3, HFM1, EXD2, PEX14, MELK, ESRP2, ATG9B,
RYK, DNAJB13, CDK2AP2, PABPC4, ADGRG6, NOD2, FXYD7, PSMA2, KIF7, CEP63, NDUFAF7, PRSS37, EFCAB14, ALDH1A2, COASY, NAGA, LIFR, SEPTIN10, TRAPPC14, HOXC11, MASP1, BMPER, FRYL, TRIML1, BMF,
XPO6, SPARCL1, OR1Q1, RACK1, COMMD8, COPA, TMEM140, EXOC3, SLC41A1, OR5T2, NDUFS2, RAD54L, MB21D2, RNF214, RAB3D, SLC12A7, ADH1B, MS4A14, RSPH10B, BTBD6, CD209, SMG6, CHRAC1, ACP5, NDUFAB1,
PLRG1, PRUNE1, PIGM, ZNF625, MUC5AC, DHX34, KRT8, MAPKBP1, TLE3, TCAF1, SLC25A5, RGS19, RBM48, TMEM100, CYP39A1, DBNL, RPS6KA3, URB1, PDE4DIP, PTPMT1, CADPS2, BLTP3B, ZNF595, CHMP7, RNF44,
HNRNPDL, TMEM87A, UCN2, SDR42E1, NMUR2, PTRH2, PID1, DNAJC24, LDHAL6B, ABHD17B, ACO2, ABCB8, R3HDM1, IVD, GUCA2A, LMLN, DCAF13, TNFRSF21, COLGALT1, SOX10, GRSF1, TMEM132B, PXDNL, MAP4K3, TPGS1,
CBX5, NR2C1, MCOLN2, ZSWIM2, SPAM1, FBXL13, COA6, ZNF212, HSD17B1, DCAF16, ATP6V0A2, SYNGAP1, ZNF618, TSPAN6, NECAB3, DBF4, TMEM144, CDH12, COPS5, SPATA31F1, FFAR3, KRT72, PAPPA2, PTK7, HMGB1,
TRIM6-TRIM34, ADGB, MIMS2, VWA1, ARL4C, CNPPD1, PES1, ZFAND2B, EFCC1, ABCB5, TADA3, NUP42, CALR3, SLC7A8, OR5C1, PGLS, RNF20, TBC1D20, SLC7A7, OR4M2B, GK2, BMERB1, SPRYD4, TMEM9B, NAB1,
UXS1, TOM1L2, CHCHD4, MTO1, LRRC27, MGLL, DONSON, PPA1, SLCO2B1, SRRM1, KRT19, SRSF10, VAT1, CDC27, NLRP5, DIAPH3, MRGPRF, RPRD2, TNNT2, HDAC2, SMN1, BCL6B, ANKLE2, B4GALT2, FAM171B,
SNX17, RAB3GAP2, MED14, SCO2, PI4KA, RPS6KB1, PM20D2, HGS, FKBP6, HLCS, NONO, ATP6AP1, ATP2C2, F5, RPS14, ING4, SLC35D2, AATF, NRXN3, CDCA3, PHACTR4, SGPL1, CDK5, SMIM20, MYO1A,
MRPS17, FGD6, ORAI3, UBR3, RNF115, HMCES, SYTL2, ZNHIT6, RASGRP1, EEPD1, DAXX, FBXO24, RPS29, TACSTD2, TACC1, EHHADH, HEATR6, LPIN1, ZBTB49, TSLP, EIF4E2, HYCC2, EPHB4, ZSCAN29, NFATC4,
REM2, MID1IP1, ZBED1, CNKSR2, RNPC3, OTUD7B, ARMC8, FOXN2, TRMT10A, ST13, PMEL, SLC66A2, AADACL2, DUSP5, SAMD4A, GALP, CYB5A, STAT5A, ALDH18A1, LSM14B, MRPL41, ACSL6, ZNF596, NABP1, WDR45,
ST3GAL5, STK17B, DSE, ABCF2, GTF2H2C, CXCL9, PRPF40A, CST9L, FAM187B, GRPEL2, CHDH, PLA2G4C, SMAD7, CCDC110, GNA11, SPEG, ACBD5, TNKS2, COA8, KIZ, FER1L5, GET1, FPGS, PI3, RBM19,
TTLL2, UGT8, PNCK, CSAG1, CIBAR1, PSMA1, EOGT, PEX3, SLC29A1, UAP1, BRIP1, SNRNP70, EMG1, COG5, PCMTD1, SYNE1, MED18, MS4A4A, IDO2, NBPF3, STK31, AGBL5, MITD1, PAQR3, TMEM168,
VARS1, AUH, ZCCHC8, CIART, GNAQ, BPIFB1, SOHLH1, POM121C, DEFB124, ZNF662, CNTROB, CCP110, CENPO, TBC1D10B, GJB1, KRT7, MYADM, SLC35G3, DDX3Y, PPARG, ZNHIT3, FAM234A, IQCF1, LAMP1, PLEKHJ1,
CHST1, DST, TGIF1, TMEM165, TMLHE, MEAF6, YY1AP1, SETDB1, CXCL1, TMEM254, NT5DC1, RPL30, CEND1, NISCH, ATAD1, MORN4, ZNF280B, MLLT6, PNPLA8, ETAA1, ZBED5, GPATCH4, CFAP210, LUM, NUDCD3,
TMEM260, S100P, TOPORS, SRSF5, SDSL, TRMT2B, HOMER2, RAB11FIP1, ANGPTL4, ATP1B3, NAT8, PRKCH, ELAPOR1, KLHL5, CAB39L, CLUH, GLIS3, ERCC6L, PPM1J, CPA5, RBCK1, OR2H1, CENPN, NKAPD1, KCNJ14,
USP14, FAM241B, INPP5F, ARB2A, FGGY, GPAT2, ZC2HC1C, NUP88, THADA, DYDC2, RALGDS, RFX2, RAG2, SNX29, CLPP, CXCR1, SPATA16, FOXM1, CILP, ANGPTL1, GH2, DNAH12, NANOS3, RSPH10B2, PEX19,
URI1, DCAF4L2, FCGR2B, PRNP, IDH2, ZBTB4, TOLLIP, HOMEZ, BLTP1, DNAH11, AKR1D1, SORBS1, MYCL, AQP5, TRIR, DDTL, L3HYPDH, N4BP1, PYGL, CTDSP1, MCAT, CFAP54, PSMD12, MRTO4, CDC25B,
TMEM185A, TMEM198, NCOA6, ZNF251, SBF2, RBM41, ATP6V1H, EIF3L, KCNE1, TEX101, LZTFL1, AK3, CHPF, SYCE2, ZFYVE26, RGS2, ZRANB1, RPS15, GABARAPL2, ZNF676, HOXA3, ANTKMT, TRIM36, MDC1, ANKRD28,
TPTE2, BBS4, SH2D6, CORO1B, ZNF846, TMEM167B, EVI5L, TRIM10, RGMA, ZNF224, MAGEB4, AZGP1, NACA, SMAD5, OR4K1, ZGRF1, PSMD14, DMKN, TMEM163, ENTREP1, RNF169, MS4A7, FBN1, LBHD1, PLOD2,
TBPL1, YIF1A, MRPS11, TSPAN5, TMUB1, SEPTIN8, NPEPL1, FASTKD3, NEIL1, SNTB2, ANAPC7, DDO, GART, FBXW2, GRIK3, ODAD3, SMCHD1, ALDH7A1, TALDO1, AGAP1
